Organism: Homo sapiens
Source: Probes & Drugs

Targets (6):
- RAB9A (RAB9A, member RAS oncogene family): biochemical pActivity 6.65
- RORC (RAR related orphan receptor C): biochemical pActivity 4.45
- TP53 (tumor protein p53): biochemical pActivity 4.9
- NPC1 (NPC intracellular cholesterol transporter 1): biochemical pActivity 7.0
- SMN1 (survival of motor neuron 1, telomeric): biochemical pActivity 4.95
- AMPC: biochemical pActivity 5.95

Compound: PD229979
